HP_TETRAPLEGIA_TETRAPARESIS
Homo sapiens, MSigDB 2026.2.Hs, Human Phenotype Ontology

Tetraplegia/tetraparesis. Loss of strength in all four limbs. Tetraplegia refers to a complete loss of strength, whereas Tetraparesis refers to an incomplete loss of strength. []

Exact source: HP:0030182

Members (178):
AASS, ABCD1, ADAR, AFF3, AGTPBP1, AHDC1, AIFM1, ALDH18A1, ALG3, ALS2, APOE, ARFGEF2, ARHGEF15, ARSA, ARX, ATP1A2, ATP1A3, ATP5F1A, ATP5F1D, ATP5F1E, ATP5MK, ATP5PO, ATP6V1A, ATPAF2, AUH,
BCAP31, BCAS3, BSCL2, BUB1B, C9orf72, CA2, CACNA1A, CACNA1S, CARS2, CHCHD10, COA8, COL4A1, COL4A2, CRELD1, DNM1L, DOLK, DPYD, DYM, EARS2, EEFSEC, EIF2S3, EIF4A2, ELFN1, ERLIN2, ESAM,
EXOSC8, FA2H, FAR1, FBLN1, FDXR, FGFR1, FUS, GABRA3, GAD1, GALC, GBE1, GJA1, GM2A, GSS, GTF3C3, GTPBP1, GTPBP2, GUF1, HINT1, HIVEP2, HSD17B10, IFIH1, INPP4A, KCNJ18, KCNJ6,
KCNQ2, KCNT1, KRAS, L2HGDH, LIMS2, LIPT1, LIPT2, LMNB1, LMX1B, LRP4, LSM7, LYRM7, MC2R, MED16, MFSD2A, MOCS1, MRAP, MRM2, MT-ATP6, MT-ATP8, MT-TL2, NAA60, NADK2, NAXE, NDUFA8,
NDUFS3, NEK1, NEXMIF, NFU1, NIT1, NMNAT1, NNT, NOTCH3, NUP54, NUP62, OPA1, PAFAH1B1, PDHX, PHACTR1, PIGA, PLA2G6, PLP1, PNKP, PNP, POLG, POLR3K, PPOX, PRDM8, PRF1, PRPS1,
PRUNE1, PSAP, PSAT1, PSEN1, PTPMT1, RANBP2, REEP1, RERE, RHOBTB2, RNU7-1, RRP12, SARDH, SCN2A, SDHA, SDHAF1, SDHB, SDHD, SELENOI, SLC18A2, SLC19A3, SLC1A2, SLC1A3, SLC25A10, SLC2A1, SLC35A2,
SMC1A, SNAPC4, SOD1, SOX4, SQSTM1, STAMBP, STAR, STXBP1, TACO1, TARDBP, TBCD, TBCE, TBK1, TFG, THAP11, TMEM222, TMEM63B, TNFRSF11A, TNR, TRAPPC2L, TRAPPC4, TUBB2B, TXNRD2, UCHL1, UGP2,
UNC13A, VCP, WDR62
